intracellular cholesterol transport
Bos taurus, Gene Ontology annotations

The directed movement of cholesterol, cholest-5-en-3-beta-ol, within cells.

Identifier: GO:0032367
Parent terms: is a cholesterol transport; is a intracellular sterol transport
Child terms with annotated genes: receptor-mediated endocytosis involved in cholesterol transport (1); vesicle-mediated cholesterol transport (7); lysosome to ER cholesterol transport (4)
Aspect: biological process
Evidence codes: IBA biological aspect of ancestor; IDA direct assay; IEA electronic annotation; ISS sequence or structural similarity

Genes annotated directly (3):
- SCP2 (sterol carrier protein 2): involved in, ISS
- STAR (steroidogenic acute regulatory protein): involved in, ISS; IBA
- NPC2 (NPC intracellular cholesterol transporter 2): involved in, IDA PMID:18823126; IEA; IBA

Genes annotated directly: involved in, IEA (9):
- STARD4 (StAR related lipid transfer domain containing 4)
- NPC1 (NPC intracellular cholesterol transporter 1)
- RELCH (RAB11 binding and LisH domain, coiled-coil and HEAT repeat containing)
- VPS4A (vacuolar protein sorting 4 homolog A)
- OSBPL2 (oxysterol binding protein like 2)
- ABCG1 (ATP binding cassette subfamily G member 1)
- ABCA1 (ATP binding cassette subfamily A member 1)
- OSBP (oxysterol binding protein)
- GRAMD1C (GRAM domain containing 1C)

Further genes annotated to more specific terms (10):
ARL8B, LDLR, OSBPL1A, PIP4K2A, RILP, TPCN2, VPS51, VPS52, VPS53, VPS54
